GO term: N-terminal peptidyl-glycine N-myristoylation
Species: Candida tropicalis MYA-3404
Database: Gene Ontology annotations
Description: The myristoylation of the N-terminal glycine of proteins to form the derivative N-myristoyl-glycine.
Identifier: GO:0018008
Synonyms: N-terminal peptidyl-glycine N-myristylation
Parent terms: is a N-terminal protein myristoylation; is a peptidyl-glycine modification
Aspect: biological process
Evidence codes: IEA electronic annotation

Genes annotated directly (1):
- NMT1 (glycylpeptide N-tetradecanoyltransferase): acts upstream of or within, IEA
